Transcription factor: NAIF1 (nuclear apoptosis inducing factor 1)
Species: Homo sapiens
Database: ChEA3 tissue library, lymphatic
Content: genes co-expressed with the factor in samples of this tissue

Co-expressed genes (300):
TRIM73, RP11-347C12.3, WDR97, TMEM145, LLNLF-187D8.1, RP11-1016B18.1, RP11-2I17.1, PPIL6, RP11-354K4.1, LCTL, SEC22A, RP11-44F14.1, LRTOMT, DEPDC4, ST8SIA5, CELF5, ZFP42, TRMT10B, RP11-864I4.1, IFT20, PHLDB3, AC010287.1, CTD-2521M24.4, CIMIP5, CYP27C1,
ZNF599, SLC36A2, OR51E2, GAPDHP72, ZDHHC24, RP11-74M13.4, CTD-2206N4.4, GRM6, HLCS, LENG9, ANKRD30B, CFAP221, RP1-296G17.3, SLC15A1, LINC02210, POLR3K, CEACAM22P, RP11-77H9.1, HYPK, PNPLA1, MAPK8IP2, MAPT, CLBA1, CDH7, USE1,
SLC25A14, POLR2J2, MTFMT, PNO1, BORCS8, RP11-490K7.4, RNF222, RP11-617J18.1, MIOX, MED22, RP11-307A17.2, RPS20P22, CCNB3P1, AL590235.1, MAST1, PIGX, ETFBKMT, CNPY4, GUSBP3, PANO1, AL360294.1, PCDHGB6, SACK1F, ASB11, BRICD5,
CTD-3105H18.14, LPO, MARVELD3, PIP5KL1, METTL2B, RP11-163E9.2, DNAAF2, KLC3, PRR19, COX11, SNU13, HDIP1, KLHL22, SPMIP5, ZNF90P3, VSX1, E2F3P2, MGAT4C, RPUSD1, NDE1P2, MOBP, FAM227A, RP11-570L14.1, ZMAT5, SRPK3,
HSPB9, LRRC10, CYP20A1, KIF5C, KCNA7, CYP4F8, STEEP1, YWHAQP5, AC005176.2, PCDHB9, SPACA9, CA6, CELF4, GRK7, RBFOX3, SH2D6, ZNF425, SLC5A5, PIN1, RIMS2, MYT1L, HARBI1, RP1-34L19.1, TAS2R4, PTCD1,
CA5BP1, ZNF784, DUSP28, SPATA31A7, ICA1L, TRAPPC4, STAG3L2, AC074019.2, TRAPPC2B, COA1, RNASE10, ZNF581, ADCK1, TFF2, RP11-294O2.1, HAP1, MMAB, MAEL, FAM76A, ZNF677, RP11-503N18.5, RP11-624J6.2, DPYSL5, IZUMO2, ZFP69B,
RP11-231P20.2, RP11-804M7.1, KCNA6, RP11-762H8.2, ZNF157, POLR3H, FGF8, MRPS17P1, WNT9B, FUT2BP, GTF2IP11, MIF4GD, GSDMA, BRIX1, PEX16, CDK5RAP2, KCNH6, C10orf67, LINC03042, CHAF1B, FBXO36, RP5-1000K24.2, TERF1, NDUFA10, CABP7,
RRP8, PPP2R2C, RPL7P25, SLC19A4P, PLA2G2C, AC008686.1, ARIH2OS, GSTT4, VPS33B, VMAC, BRDT, SLC28A2, ZNF526, ANKS3, HTR3B, XPNPEP3, ZER1, ANKLE2, CHEK2, MKRN9P, EEFSEC, NOXO1, PSMD10P2, NKPD1, C19orf25,
RP11-977G19.10, STPG1, NSRP1P1, ZNF667, GTF2IRD1P1, NAGPA, THAP7, SYT12, FOXL2NB, PANK1, DNAAF10, ZNF426, RP11-393I2.2, EXOSC6, BNIP3P28, CTC-539A10.7, NBR2, PRR23C, RP11-597G23.1, FAM86C2P, RP11-209M4.1, HSD11B1L, RP11-586D19.1, SETD4, PTRHD1,
CCDC24, LAGE3, LDHBP1, RP11-644F5.10, ZBED8L, ZBTB8A, RPH3A, RSPH3, CACNG8, MYO15A, TTC22, METTL21A, CARNMT1, KCNMB2, TRPM8, NAT16, RPL29P25, IDO2, NANOGP1, RAD9A, LRRC8E, PIGW, RP11-346I3.2, SULT2A1, C17orf75,
RNF8, TIMM17A, DNAJC7, CLEC18A, GALR1, AARD, RP11-722G7.1, ATAD3C, NME6, MS4A5, DNAJC1, TMEM116, FAXC, BNIP3P37, RP5-928E24.4, NDUFAF8, SLC47A2, RP11-435I10.4, CMB9-22P13.1, TSSK3, AC016712.1, RP11-597D13.7, BOLL, PRR27, RP11-428G5.7,
SDHAF4, MYO18A, PCDH11Y, ANKRD39, RP11-561B11.2, KANSL2, NUFIP1P1, MINAR2, BRAP, RP11-44M6.3, SEZ6, ALOX12P1, CFAP263, EXOSC7, PROSER3, UQCC3, DSTNP2, TPGS1, TRUB2, FAAP24, RP11-566K19.12, WRAP73, LIN7B, AACS, ZNF497
